high-density lipoprotein particle receptor binding
Macaca mulatta, Gene Ontology annotations

Binding to a high-density lipoprotein receptor.

Identifier: GO:0070653
Synonyms: HDL receptor binding; high-density lipoprotein receptor binding
Parent terms: is a lipoprotein particle receptor binding
Aspect: molecular function
Evidence codes: IBA biological aspect of ancestor; IEA electronic annotation

Genes annotated directly (3):
- APOA1 (apolipoprotein A1): enables, IEA
- A0A5F8AAQ7: enables, IBA
- APOA2 (apolipoprotein A2): enables, IEA
